Gene list: apol1
Species: Homo sapiens
Database: Harmonizome dataset GeneRIF Biological Term Annotations
Description: apolipoprotein L, 1. This gene encodes a secreted high density lipoprotein which binds to apolipoprotein A-I. Apolipoprotein A-I is a relatively abundant plasma protein and is the major apoprotein of HDL. It is involved in the formation of most cholesteryl esters in plasma and also promotes efflux of cholesterol from cells. This apolipoprotein L family member may play a role in lipid exchange and transport throughout the body, as well as in reverse cholesterol transport from peripheral cells to the liver. Several different transcript variants encoding different isoforms have been found for this gene. [provided by RefSeq, Nov 2008] (NCBI Entrez Gene Database, 8542)
Set type: biological term
Association: gene-biological term associations from literature-supported statements describing functions of genes
Measurement: association by literature curation

Genes (6):
HPR, APOL4, APOL2, MYH9, APOA1, APOL1
